# r8 portion of the hypoglossal motor nucleus

Organism: Mus musculus (genes given as human orthologs)
Source: Harmonizome dataset Allen Brain Atlas Adult Mouse Brain Tissue Gene Expression Profiles
Set type: tissue
Association: gene-tissue associations by differential expression of gene across tissues
Measurement: gene expression by in situ hybridization

High expression (1046):
PGAM1, SNX6, KIF1A, NPLOC4, PDCD6IP, EDEM1, PTGES3, RTL5, MRPL11, DNM1L, SNX22, LETM1, RNFT2, SDHB, CISD3, ITPRIP, EXOC6B, HSPB1, USP48, USP5, GBF1, LRRC14, TMEM62, UBE2N, TMPRSS11F,
FAU, BRAF, CDC50A, CFAP69, HSPA9, SMG6, PSMA7, TUBB1, TSLIG1, SNAPC1, SUPT4H1, PLEKHB2, NDUFB6, LDHD, UTS2B, FGGY, SACK1E, AVL9, ANKRD35, NPHP4, PDSS2, SF3A3, PSMB2, MICOS10, GARS1,
ACADL, SYN3, RAB9A, CATSPER2, CDC25A, MC4R, DNTTIP2, P2RX6, CHMP3, C18orf54, THTPA, RRM1, MORF4L2, COX5A, HSPD1, DNAJB7, RBM3, KIF3A, NHS, MRPS25, SLC7A14, IER3IP1, MAP1B, TRAPPC4, LGALS1,
ACTR1A, MTREX, CAPN1, SLC25A30, CYP51A1, GGA2, ARMC6, LDLR, FBXO27, UFD1, CARD19, ACTR10, TAS2R4, MPHOSPH8, ENDOG, KRTCAP2, DET1, PSMB7, STK32A, TRAPPC1, ITGA11, RBMS3, ATIC, DUSP12, EIF2AK1,
SGSM3, ASNSD1, SLC25A46, COPS7A, TRAPPC8, TSPAN17, RTL8B, GSPT1, MRPL35, EDIL3, PALM3, PDCD6, FLOT2, CLTC, RHOA, MSN, COA3, TRAP1, TIGAR, PPP1R13B, EIF3K, INSRR, SELENOI, ANAPC2, AP1M1,
RB1CC1, MYOM2, FASN, ACLY, HECTD1, UTP3, SLC25A11, STAM, LAMB1, TRMT112, DDX1, CSK, FBXO42, HARS2, MRPL4, F7, SH2D3C, PHLPP2, ABHD12, IDE, SPRYD3, CCDC81, ATMIN, UBE2J1, MTMR3,
OR51T1, NIPSNAP2, WFIKKN1, KRT40, PTAFR, GAN, SLC44A2, FH, RUNX1, HR, FUNDC1, UHMK1, SNX32, LDAH, B3GAT3, PTGR2, ABCC5, VAT1L, SCARB1, AKAP12, ATP6V1A, GRM6, NDUFAF7, OCIAD1, ADAMTS6,
DCDC1, UGCG, MRPL54, RAD18, SKP2, MAB21L2, LMF1, NLRP3, RRAGC, METAP1, MAST2, SHOX2, PEBP1, LNPEP, MRPS18A, SENP5, PLBD2, S100A10, PARVB, SCRN3, SNRPD2, GRIPAP1, MAP6, PITRM1, MED21,
CLCN6, WT1, LAYN, PRDM4, NDUFC1, ISCU, LCN6, KCTD20, PHF20, MOCS2, RNF157, LRSAM1, SCN9A, GRK2, SH3BP5L, ABT1, TSSC4, DOK1, NEFL, CKLF, KCNK9, POLDIP2, KCTD10, CHP1, PYGB,
SCPEP1, NRBP1, MSANTD4, LAPTM4B, SHOC2, MMP27, FITM2, VIT, SNRPA1, RHOV, CCDC32, PARVA, AGO2, PPP1R3F, SGPL1, PPIP5K2, UGGT1, MIX23, OGDHL, ACTL6A, SLC35F2, SERPINA3, TSPAN3, PCGF3, ANKRD55,
UTP15, RPL12, PELI3, DNAJA2, FAM234A, EMC10, TEX26, PRDM2, TMEM175, ACAD9, H1-8, SCAMP3, WDR45, MYH10, COL13A1, TSPYL5, HIGD2A, ISOC1, PAFAH1B3, DDRGK1, CNNM2, ATRAID, MAN2B1, TRIM16, SUPT3H,
DLEC1, PPP2R2B, BCAS3, MYDGF, SYNC, HMBOX1, KCNJ14, SGCB, CRIPT, SEMA3D, CCDC61, NXN, POP5, ADPRH, IMPA1, C8orf74, IFT70A, DMAC2, DEXI, GPC1, VPS29, ADAM19, EHD3, CAPN7, MAP1S,
TMEM192, ADAMTSL2, PPIL1, GABRA6, ALG1, SUOX, GOT1, EPC1, TUBGCP6, ARFIP2, ECHS1, CIAPIN1, FBXO28, COQ3, HPS3, ERAL1, DNASE1L1, IQCH, PREB, OPA1, ANKRD28, TSPAN6, MAP4K2, MYH14, PIP4P2,
NTRK1, STRAP, MGAT4A, DNTTIP1, DYDC2, ATP5MK, RNF41, RRM2B, F9, BSCL2, CHODL, SLC38A12, SLC38A4, GAS2L1, IFNE, MAK, SRP19, LOC101929469, FAM209B, M6PR, HTATIP2, GRINA, ZNF616, ARL14, DSTN,
PCNP, NUDT12, PIAS4, DGKQ, CLASP1, LAMA1, LRP1B, MBTPS2, CDK16, TSHZ2, CIBAR1, MARK4, PRXL2B, NDUFA9, ANTKMT, HDDC2, PORCN, MOB4, HIGD1A, LYPLA1, ZNF652, BOLL, ETFRF1, NDUFB5, VKORC1L1,
RBM44, WDR20, KCNA2, SPR, MGAM, TMIGD1, CMPK2, KANSL2, KEAP1, ILRUN, AK8, ATP10B, LRPPRC, DAD1, COQ6, HSPA4L, MTCH1, UBE4A, PDE12, ZC2HC1A, C2CD2, ITGA3, PACRG, KLC4, FAM120B,
MPHOSPH10, ZSWIM8, SACM1L, LRRC58, AKAP8, STARD13, ATP5MF, THOC5, MAPK11, MARCHF5, NKAIN3, PI4K2A, GABRR2, PCYT1B, PSMD2, PLD4, VAPB, CXCL3, RPL23, PHB2, EME1, STK33, ATP9B, MPDZ, PTP4A2,
SERINC3, DFFA, NDUFA7, GNG12, PPP2R1A, ACBD4, MMUT, SSBP3, VDR, PNP, UBQLN1, RAVER1, RALGAPA2, RERG, UTS2, BECN1, AHCYL2, PIK3CB, MAGEE1, TNK2, SLC5A1, KCNA5, ACTN2, FAAP100, RET,
XCL1, TTBK2, IDH3G, APEH, CST11, SDCBP, LYRM4, CHLSN, YTHDF1, MSTO1, ABCA7, NCOA7, CDADC1, COG5, NKIRAS1, TMCO1, DCAF8, ESD, COPG2, RPL7A, LAD1, HDGFL2, RALGAPA1, LRAT, TIMM29,
PDCD2, PEX16, PBX1, TIMM23, IGFBP3, SLC9A7, FGF1, SLURP1, DPH1, TMEM41B, NFS1, EML4, TSPO, EIF3J, ARHGAP28, MYH7, FUNDC2, PSMC1, SCAP, CPT1A, SPINT4, CARMIL2, ABCC2, MECR, TTC21B,
NOX1, NCOA4, RAB3GAP2, CRADD, PGRMC2, STX7, CLYBL, ANXA5, GALR2, SULF1, CCDC54, EVI5, SNRPN, CD164, TTC1, ABCB8, SLC13A4, EPS15L1, SNRNP35, TMEM14A, UBE3C, ADAMTS10, ANO6, LMX1A, ABLIM2,
COX14, TTC34, MFAP3L, PNPT1, ORC2, CIMAP1A, CUL4B, LAMTOR1, ACBD5, MRPS15, POLRMT, ENY2, IFT46, CAT, TYW1, TSPAN12, RAB2A, ZW10, MGST2, ME1, VSX2, NDUFA10, EXOG, GTF3A, HSPB8,
ZNF274, SPAG8, ADRA2A, HECW1, ARFGEF1, JAK2, RSPO2, MEOX1, RANBP3, NDUFC2, ASCC1, SLC25A31, DYNC1I1, CAMKK1, RUFY4, GPATCH2L, FBXL17, KLHL11, DHX29, TXN, ZNF622, A4GALT, NCAPH2, KIF5B, CCDC126,
DAPK3, GNS, ARL14EP, MBD2, PSEN1, NAP1L2, FGF18, PSMD12, IDH3B, ARHGEF39, NUDCD1, KCNJ16, TCF19, NME5, TBC1D15, FDPS, ADRA1A, SACK1H, PTPN20, WNT6, TEX264, ETFB, PFN1, DNAJA1, HSPH1,
PNPLA7, HYPK, RPS28, MTBP, UBFD1, HS1BP3, NSDHL, FASTK, SCFD1, MAST4, TMEM33, NSMAF, TPP2, GPATCH2, SNX14, PLEKHM2, GET4, HK1, KRT31, SLC22A16, GEMIN7, ZNF106, KERA, LINGO4, TEKT4,
C4orf17, RAB11A, GPRIN2, CNMD, HPSE2, MARS1, ATP6V1G1, OLFM2, L3HYPDH, WDFY2, PRELP, ERN2, CTBP1, SCRIB, TM2D2, NTNG2, FIMP1, OSCP1, DCAF4, PSME3IP1, FAM120A, CRK, LPAR5, CLDND1, ZFP2,
PSMF1, LONP2, SLA, TMEM87B, NACC2, ZNF770, GJA8, NAP1L4, GEM, MAP9, TBL1X, ARFGEF3, PREPL, ATP6AP2, TMEM126A, MAP2K3, TSTD2, PDE7A, MAPK10, UBE2V1, HSD17B7, FREM1, UBR4, TM9SF4, UROS,
CTTN, SLC34A1, CCDC13, MAP2K2, EXOC5, EXOC1, ATPAF2, RGSL1, UBE2L3, ELAC2, HMBS, GARIN2, YPEL4, BMPR1B, CEP164, MPPE1, ALOX5, TTC39B, TIMM8A, PTDSS1, TCERG1L, ENTPD2, ELOVL7, ABCC10, HADHA,
DUSP13B, BICD2, ADCYAP1R1, CCDC177, PLGRKT, MTOR, UTP14A, ADAP2, CAPN2, PIGZ, LAMA5, PRR32, TMEM39A, AKR1C4, ACP7, ATP5IF1, CTTNBP2NL, PLEKHM1, CEP20, SLC35A3, GTF3C6, PSMB1, ENTPD3, PLCE1, MTHFR,
RUNX3, SNAP23, THOP1, HDAC2, KRT32, GFRA1, MET, MSRB3, CNST, ARHGAP12, STRIP1, KCNQ2, BIVM, FMO5, SEC24C, CUL9, FRS3, MAPK12, PJA1, PPM1A, COPS3, PRDX2, C6orf163, CFL2, SLC28A3,
PEDS1, LRP11, NFATC2IP, MED8, RALA, PTPN7, COPS5, HGS, TCEAL6, RDX, PIRT, SPOPL, CASQ1, TEDC2, CFAP36, NUCB1, FOXI1, NPR1, LRRC8E, CEP57, GGA3, SPMAP2, UQCRHL, OFD1, LRRC34,
NFIA, SLC9D1, ALDH1B1, PRKCI, WDR11, FGFR1, C5AR1, MROH1, NDUFA3, TRAK1, FXR1, GFRA3, ALG2, NDUFA1, STARD4, CDKN2B, RNF115, CTNNBIP1, DTD1, DRC9, CCSER2, CNTRL, PTPN18, SFN, EPRS1,
C1QTNF9B, MED20, ZNHIT1, SDHD, SPATA7, FZD8, ABCD4, MRPL39, LIG3, SLC24A5, HACD1, PAX5, MCCC1, LNPK, TTC12, LGALS3BP, DOK7, ASB2, SORL1, SYCP3, IDH1, MRS2, FUT2, NUBP2, HAPSTR1,
BNIP3L, RSPH3, USO1, COG4, ODAD3, AKR1B1, THUMPD2, PRDM14, MGAT5, ITGB6, ACKR1, EIF2S2, FKBP7, AMPD3, VAPA, REM1, CLIC5, SELENON, TAGLN2, MRPL32, APC2, TMED6, C17orf75, CCT6A, ATP8A2,
HADHB, HPN, ARL2, ADSS2, ATAD2B, LRRIQ4, ZMAT3, IZUMO1R, PGP, ANKRD16, UBXN1, TOMM40L, GOLPH3, BAZ2B, PFKM, BCL2L1, UBQLN4, CABP7, BCL2, SCN1A, GPR141, ATP6V1H, MCTS1, STRA6, NCOR2,
HEXIM1, GLB1L3, LIPI, ESYT1, ZNF567, WARS1, PHB1, RABAC1, TRNP1, MSH6, TAFAZZIN, RAB7A, DENND3, FUT4, DDR1, FBXW2, PSMC6, SLITRK4, STIP1, TAF9, CARD9, DRG1, TSSK3, OR10C1, MRPL19,
TNFSF13B, VPS36, UFC1, PNPLA6, APLP2, ITGA6, MSL1, MIER3, PHOX2B, RTRAF, NOL3, SCOC, NT5M, ABI1, TMF1, ERICH3, MED12, AGO1, DERA, MLF1, MUL1, CORO2A, GOLGA1, ADAP1, DPYSL3,
RIC3, CDA, HPS4, LRRC8C, MED19, UCHL1, HARS1, MRO, MRPL10, NYAP2, FPGS, HTRA1, ALMS1, CD81, STK4, GPKOW, G3BP2, UNC93A, GRSF1, EIF3D, EID1, CLASP2, DOCK11, ITPR3, ACE,
ZDHHC3, KLHL15, CORIN, SRPRA, RAB39B, RPL31, PTBP2, FAM181B, EMP1, PPP1R21, PCYT1A, UBR1, PAQR8, NDUFB10, SEMA4F, PDE6C, GPR150, RGS6, LRIG2, SEC24A, RHOQ, CSDC2, RBMS1, SPATC1L, PDK4,
DDX3X, ANKS3, SLC30A9, SARAF, CLCA4, BABAM1, CYTIP, L3MBTL3, TOMM34, OAT, CEP43, CRAT, SEC24D, AARS1, CENPP, GFRAL, AP5Z1, AOPEP, GZMK, TRPM5, CEP120, PDCL, B3GALT5, LOC100129924, EEF1AKMT2,
KDM4D, HYOU1, ECI2, KLHDC10, ALX1, HCRTR2, TRIM36, CSNK1G3, NAPG, EIF3L, ZNF688, IKZF2, CREB1, SYNRG, TBC1D25, PMEPA1, DDX52, AGBL1, AASS, LY6G5B, C1orf53, IQCF1, FBXO36, ARHGEF15, MMAA,
PRMT9, FZD4, WNT8B, COPS8, CACNG1, ANXA4, ZFYVE16, CAMK1D, ODAD2, C9orf72, SMIM14, HDLBP, PRPF3, MOK, LRP2BP, COPS9, CYP20A1, PAG1, CBL, RHCG, ADGRF2P

Low expression (549):
SORCS2, IDO2, APOC4, GDPGP1, TRIM47, TAGAP, SLC20A2, SERPINA6, BHLHA15, MEGF6, PIP5K1A, GAS7, ARAF, ELAPOR1, SELENOS, SLC16A11, GALNT18, NFE2, FAM32A, C9orf152, ZFP36, CPT1B, GPR156, RSPH6A, DNASE2B,
BORCS7, GATD1, LITAF, PIGA, DHFR, ZNF143, OLR1, FTSJ1, BROX, ZGRF1, KRT80, RBM28, CTSA, GGA1, RPL27, GFRA2, MBD5, CTDNEP1, GPR88, SNRNP70, TERT, RNF180, CDC40, ATXN1, LMCD1,
SSH1, BLOC1S3, TBR1, MAPK7, FBXO4, EFHB, XRCC6, RGL2, TMEM116, SIX2, DCTN2, USP30, POLE2, CSN3, GTF2E2, ENG, FABP4, NUDT9, TLCD4, CRYBG1, NHERF1, PRND, RNF135, POLR1G, CCDC9,
TBC1D8, RAB5C, TGM4, DLG4, MEF2D, KLHL28, PUS7, TBCCD1, MPP2, CD40, PLEKHF1, PDZD8, RRH, CHMP4C, FAM167B, EGR1, ZNF638, DERL1, FAM89A, SMAD7, RICTOR, MDFI, IL24, AJUBA, RSPH14,
AQP3, RITA1, SMPD2, MAP3K12, XXYLT1, CRIP3, HEG1, SLC25A21, BRIX1, IRF2, CIMIP6, SUGCT, CSTPP1, CDX1, NUP42, KCNK10, SMIM24, MARK3, EIF3M, THEM5, LYPD1, LYRM2, SLC30A2, REEP3, TNNC1,
NOP16, LEMD2, NAGS, PRSS37, AEBP2, COA5, LCN12, B9D2, DCAKD, MYL6B, OXCT1, TEK, TEX13A, SCLY, CCDC198, DGKK, LYPLAL1, CWC27, NXNL1, KLC3, BMP15, SIRT7, KRT13, MBOAT2, SLC23A1,
GBA2, TUFT1, SOBP, DYNLRB2, LTB4R, ZNF692, ZNF777, C1RL, GPAT2, SATB1, PTPN13, CPN1, MAD2L2, ALG8, ETFBKMT, PRKD3, MYLIP, PI4KA, POGK, MED30, LRRC32, SECISBP2, CCDC158, CHTF8, NKAPL,
CTRB2, AGBL5, ICAM4, RPAP2, PDZD11, FOXP3, ENAM, MORC1, REM2, MAT2A, ZC3H18, KIAA1191, LARP4B, ESRP1, RAI2, ZC3H12D, PIGL, E2F7, GPR34, HTRA4, PSMD11, ZNF436, PCM1, KCNJ9, PHTF2,
MACC1, EDARADD, AGXT, CAND2, STAMBP, NNMT, LSM1, TMC8, YIPF5, LACTB2, MED28, CDK7, ARHGAP45, ARHGDIB, ACOT2, FNDC7, PIKFYVE, IGFBP2, PAPSS1, SRRT, RAD21, RAPGEF3, DHX32, TPD52L3, CACNA1D,
TSSK2, FGG, SMARCE1, DGAT2, LILRA5, FZD1, NAV2, FXN, BCAP29, APOF, ATF7IP, AZGP1, TIA1, CRELD2, CDC42SE2, GNAI1, PEX6, SFTPD, INPP5B, TAOK1, ACE2, PHF1, SPATA32, SELPLG, TMEM161B,
ASIC2, XRCC1, DTX2, DBP, SPHK2, USP46, EPB41L2, CCNB2, CTSW, STK11, CAPG, SH3BP2, OAF, OR4B1, KLHL40, NADK2, LRRC2, PCDH20, ANKRD60, PLPP6, TAS1R3, FAABTP, CCDC181, HPSE, DVL2,
SESN2, ASIC1, ESCO2, GSDMD, ZNF518B, TRAF1, MAZ, KLF9, RAPGEFL1, SERBP1, LDB1, NUDT13, ITPKC, CD7, LIMD2, MAGI2, EIF2B2, IKBIP, TPK1, ECD, SPATA2L, TMT1B, CIRBP, FBXL3, MCCC2,
SSH3, SSBP4, SAR1A, TMEM154, MANSC4, MTG2, MTCL1, FANK1, KCTD13, NHLH2, CFAP95, CFAP126, RABIF, ISL2, DPYD, PLPPR4, LHFPL4, THAP7, KCNIP3, ASIC4, ZMYND11, NR4A2, GRXCR1, RGMB, CNTROB,
COL9A2, POPDC2, MPIG6B, DIDO1, SDS, WIPI1, LTV1, TCAP, PLCL2, MS4A2, TBC1D10A, RIPOR1, ST6GALNAC1, USP37, C11orf24, CDCA3, PCSK5, RMI1, MRI1, ANKS1B, LRRC3B, FCMR, EXOC3L2, FBXO32, NARF,
LRRC42, C3orf70, LRRC26, KIF3B, ABHD16A, FKRP, ZCCHC9, SLFN12L, RASGEF1A, UBP1, C5AR2, HSBP1, EMP3, PCNX1, NCEH1, GULP1, TTC8, BSPRY, AIRIM, RANGAP1, CLIP1, NHEJ1, CD5, COG2, ABHD13,
BORA, NUMA1, KY, MED29, LTBP4, FAM133B, SP110, PPP1R16B, MOV10, TJAP1, DGKH, WDR37, THBS1, GLOD5, RPTN, RGL1, BAZ1B, CASZ1, MLF2, ZNF334, FADD, HSD3B2, YIPF4, MNT, COL18A1,
CENPT, ZC4H2, DMAC1, USP36, URI1, SETD2, PLXND1, CDK10, ETV1, CTU1, AGAP2, ZNF471, NEK6, WIPF2, EMC3, CHD3, MAN2C1, PHLDA1, EIF2AK3, ANAPC1, GTF2A1L, PEX10, SSR3, GPR26, SUN5,
ALAS1, U2AF2, ZFP28, U2SURP, ELK4, DARS2, DLGAP5, NANP, PTPRN2, GHDC, FBP1, TOX3, SERINC4, ENPP1, EPHA5, FAAP20, RAB40B, PCDHB15, LRRC66, TMC3, ZMIZ1, PRSS16, TEX12, KCNK5, PPP6R2,
MED26, PGM2L1, PNISR, EMSY, STK26, PAPSS2, RAP2A, MYOC, A4GNT, MPRIP, FST, CCSER1, RASA3, PES1, TEP1, LIPM, GJA3, SSX2IP, COL22A1, ZGPAT, CLDN18, RRAGD, PLA2G5, MOAP1, DNMT3L,
KIF18A, VOPP1, ERRFI1, CES3, LNX2, UBE2M, CA11, MTERF3, ZNF428, TCF7L2, C1QTNF4, SLC17A9, TDRD3, LPXN, SLC28A1, SLC26A4, ZAR1, OR1B1, SET, OR2T1, DPPA5, DNAJB5, RIPK2, ISCA1, TIMMDC1,
TIPE2, NME3, C1R, MSX2, SEMA4A, INSM1, CTSE, ECHDC1, NOL11, PPP1R17, IL18R1, NCAN, GATB, HDC, SPMIP5, ANXA10, STXBP4, SHC3, SVEP1, DCAF12L2, TMEM144, SCN5A, RBM34, BRWD3, TERB2,
TMEM17, PCED1B, MPV17L2, TRIT1, IL12B, METTL5, LMBR1, NTM, GABRA5, MTMR2, CHN1, LPAR2, LUC7L, PXDN, PHKG1, NCF2, MALT1, KCND3, JADE1, ZNF319, KBTBD4, APIP, EMILIN1, C1QTNF7
